PMC7028947-41416 2019 686 MOESM1 ESM.xlsx-S1 4 DDR Gene Set-S1 4 DDR Gene Set DDR1
Homo sapiens, Enrichr library Rummagene kinases

Study: PMC7028947
Set type: gene sets mined from supplementary tables of open-access papers
Resource: https://rummagene.com/

Genes (31):
FANCG, DDB2, FANCA, MSH6, ERCC4, MSH2, XPA, ATRX, NBN, BRCA2, CHEK2, MUTYH, BRIP1, FANCF, PMS1, FANCE, FANCC, PALB2, BRCA1, ERCC3, DDR1, XPC, FANCD2, BLM, MLH1,
ATM, PRKDC, WRN, ERCC5, PMS2, ERCC2
